Organism: Macaca mulatta
Source: Gene Ontology annotations
Aspect: biological process
Evidence codes: IEA electronic annotation

Genes annotated directly (3):
- SUN1 (Sad1 and UNC84 domain containing 1): involved in, IEA
- SUN2 (Sad1 and UNC84 domain containing 2): involved in, IEA
- SYNE1 (spectrin repeat containing nuclear envelope protein 1): involved in, IEA

GO term: nuclear matrix anchoring at nuclear membrane
The process in which the nuclear matrix, the dense fibrillar network lying on the inner side of the nuclear membrane, is directly or indirectly linked to the nuclear membrane.
Identifier: GO:0090292
Synonyms: nucleoskeleton anchoring at nuclear membrane
Parent terms: is a nuclear matrix organization; is a maintenance of protein location in nucleus
